Transcription factor: ZNF621 (zinc finger protein 621)
Species: Homo sapiens
Database: ChEA3 tissue library, fibroblast
Content: genes co-expressed with the factor in samples of this tissue

Co-expressed genes (300):
NIBAN3 KCNB1 AGO3 HERC2P9 ACOT11 SFT2D2 CCDC122 CHD2 INTU IKZF3 MBD5 ZNF670-ZNF695 RP11-153M7.3 TRIM52 NLRP12 FAM228B EYS CFLAR L2HGDH LILRA2 SPN XKR9 CCDC125 FSIP2 C15orf40
GYG2P1 ZNF280D ZNF587 CCDC30 ADAMTSL3 WHAMMP3 KLRD1 NAIP RP11-307A17.2 PDE6A TMEM182 TMEM212 SERPINA10 MAGEA10 AL023806.1 FAM221A PCDHA4 C2orf81 PARP15 ATP10B RPS6KA5 SMAD2 PCDH11Y ATP9B KIR3DX1
ETF1P2 NRDE2 PEAK1 WHAMMP2 PNISR SMG1 RHBG SCAND2P PGM5P2 PHF12 TRPM7 TNRC6A KIAA1328 OR7E94P CFAP69 SLC9A4 NOPCHAP1 CFAP54 SULT1B1 TIGD1 NFAT5 HES2 STARD8 CYSLTR1 NKTR
MANSC1 WTIP RP5-1000K24.2 MYLK3 ODF2L AP000769.1 SLFN12L HELB ANKLE1 AC004813.1 FAM227A AAK1 NAP1L6P C4BPB KLB SLC60A2 COL28A1 FRK FAM241A MORC4 REL UNGP1 ZNF445 WDPCP B4GALNT2
NEDD4 FTO ACSBG1 CLNK NICN1 DSEL ZC3H11A ZC3H11D PCDHA9 RRN3P1 SRL ZSCAN30 CDC20B EPB41L4A ORC4 ATP6V0A2 DOCK8-AS1 SLC16A7 CATSPERB RP11-58E21.1 CA5A SZT2 ADGRD2 N4BP2L2 EFCAB5
GK5 ZNF471 GIMAP2 MTCO1P53 LRCH3 BLOC1S6 PLEKHD1 RP11-428G5.7 GOSR1 NBPF11 ATP6V0D2 REXO1L1P ASB3 UBAP1L HTN1 SH2D3A TMC7 CEACAM22P MAST1 SMG1P1 LDHAL6CP PLEKHM3 ZNF562 TBC1D8B GTF2IP12
SLC25A41 NMNAT1 ZBP1 IRGQ INPP5B SPACA6 IYD PPIP5K2 KPNA5 TANC2 GPATCH2L SEC14L6 MTRFR SCART1 ARL17A HERC2P5 RP11-809N15.3 HAPSTR1 KCNT1 TIAM2 KYNU HERC4 ATM MIPOL1 ASTN2
HAMP LRIG2 PADI4 KANSL1 GGT6 HERC2P8 ZNF789 DOCK5 L3MBTL4 SYT15 ZNF587B MLLT10 ARID1B SPDYE16 PLA2G4E MCF2L2 ATP1A4 APOBEC3A PRRG4 NF1 ZNF713 CFAP97D1 ADGRF2P VPS13B ZNF37BP
CCDC57 ZNF674 POGZ TMEM116 UNC80 FRRS1L NBPF10 TCF4 MYL10 TRPV1 C4orf36 ELK4 AC017081.1 AC017081.3 GADL1 OLA1P2 SVOP MPV17L MEFV TMEM45A AL136097.1 DNAAF1 VMP1 OPHN1 ZNF154
CTC-281F24.3 ARHGAP28 ERVW-1 FYB2 ERBIN DNM1P51 SLC47A1 EP400P1 ACACB AARD FHIP2A TCAF2 TBC1D20 AKR1B15 METTL21A ZNF843 RP11-586D19.1 ADGRG2 GEMIN6 RP11-44D5.1 ANKRD36BP2 SPEF2 DGKH ZNF793 MAML2
LINC03042 MYORG FAM153B ANKLE2 RP11-437B10.1 GNRHR2 CEP135 SLC26A8 CD38 CFAP107 WDR59 VSIG1 CLN5 MAB21L3 LRRC37A2 CEP95 CCDC142 RP11-574E24.3 KIAA1614 GATD1 FCAR EPC1 STK33 TMEM105 DCDC1
WHAMM CARD14 RDH16 MED13L ZNF264 RP11-74M13.4 OR10V3P FBXL20 SLC51A GLIPR1L2 RP11-339B9.1 CASP10 EID3 DOCK7 HNRNPA1P49 NLRC3 MORN3 SACK1F UPB1 PSPN AKAP6 NBPF9 ZBTB38 RASAL2 UBN2
